Organism: Homo sapiens
Source: Harmonizome dataset HPO Gene-Disease Associations
Set type: phenotype
Association: gene-phenotype associations by mapping disease genes to disease phenotypes
Measurement: association by data aggregation

Genes (873):
A2ML1, AAAS, AASS, ABCA12, ABCB11, ABCB6, ABCB7, ABCC8, ABCD3, ABCD4, ACACA, ACAN, ACP5, ACTB, ACTG1, ADAMTS10, ADAMTS17, ADAMTS2, ADAMTSL2, ADNP, ADSL, AGA, AGK, AGL, AGPS,
AKT1, ALDH18A1, ALDH3A2, ALDOA, ALG1, ALMS1, ALOX12B, ALOXE3, ALPL, ALX4, AMER1, ANK1, ANKRD11, ANTXR1, ANTXR2, AP1S1, AP4B1, AP4E1, AP4S1, AQP2, ARG1, ARID1A, ARID1B, ARL6, ARSB,
ARSL, ARVCF, ARX, ASAH1, ASCL1, ASL, ASPM, ASXL1, ATM, ATP6V0A2, ATP6V0A4, ATP7A, ATP8A2, ATP8B1, ATPAF2, ATR, ATRIP, ATRX, AVPR2, B3GALT6, B3GAT3, B3GLCT, B4GALT7, BANF1, BAZ1B,
BBIP1, BBS1, BBS10, BBS12, BBS2, BBS4, BBS5, BBS7, BBS9, BCOR, BCR, BCS1L, BDNF, BLM, BMP1, BMP15, BMP2, BMP4, BMPER, BMPR1B, BPNT2, BRAF, BRCA2, BRIP1, BTK,
BUB1, BUB1B, BUB3, CA2, CA8, CANT1, CASK, CASP8, CASR, CAV1, CC2D2A, CCBE1, CCDC22, CCDC8, CCN6, CCNQ, CD96, CDAN1, CDC6, CDH3, CDIN1, CDKN1C, CDSN, CDT1, CEP152,
CEP164, CEP290, CEP57, CEP63, CERS3, CHD7, CHL1, CHRNA1, CHRNA7, CHRND, CHRNG, CHST3, CITED2, CLCN5, CLCN7, CLIP2, CLMP, CLP1, CLPP, CNTN4, COG1, COL10A1, COL11A1, COL11A2, COL1A1,
COL1A2, COL27A1, COL2A1, COL3A1, COL5A1, COL5A2, COL6A2, COL7A1, COL9A1, COL9A2, COL9A3, COLEC11, COMP, COMT, COX7B, CPAP, CRBN, CREBBP, CRKL, CRTAP, CTC1, CTCF, CTDP1, CTNND2, CTNS,
CTSA, CTSK, CUL4B, CUL7, CYB5R3, CYP11B1, CYP11B2, CYP19A1, CYP27B1, CYP2R1, CYP4F22, DCHS1, DCX, DDHD2, DDR2, DDX11, DGUOK, DHCR24, DHCR7, DHODH, DKC1, DLL3, DLX5, DNA2, DNAJC19,
DNMT3B, DOK7, DPP6, DPYD, DPYS, DSG1, DST, DUOX2, DUOXA2, DYM, DYNC2H1, DYNC2I1, DYNC2I2, EBP, ECE1, EDN3, EDNRB, EFNB1, EFTUD2, EHHADH, EIF2AK3, EIF4A3, ELAC2, ELN, ELOVL4,
ELP1, EMG1, ENPP1, EPG5, EPHX1, ERCC1, ERCC2, ERCC3, ERCC4, ERCC5, ERCC6, ERCC8, ESCO2, EVC, EVC2, EXOSC3, EXT1, EXT2, EYA1, FAM111A, FAM111B, FAM20C, FANCA, FANCB, FANCC,
FANCD2, FANCE, FANCF, FANCG, FANCI, FANCL, FANCM, FARS2, FAT4, FBN1, FBXL4, FERMT1, FGD1, FGF23, FGFR1, FGFR2, FGFR3, FIG4, FKBP10, FLII, FLNA, FLNB, FLVCR2, FMR1, FOXE1,
FOXRED1, FSHR, FTCD, FTO, FUCA1, G6PC1, G6PC3, GABRD, GALNS, GATA1, GATA4, GATA5, GATA6, GBA1, GCK, GCM2, GDF1, GDF5, GDNF, GFM1, GH1, GHR, GHRHR, GHSR, GJA5,
GJB2, GJB3, GJB4, GJB6, GK, GLA, GLB1, GLE1, GLI2, GLI3, GLIS3, GLYCTK, GMPPA, GNAS, GNPAT, GNPTAB, GNPTG, GNRH1, GORAB, GP1BB, GPC6, GPD1, GPX4, GRIA3, GRM1,
GSC, GTF2H5, GTF2I, GTF2IRD1, GUCY2D, GUSB, H19, HADH, HARS2, HBA1, HBA2, HCCS, HCFC1, HDAC4, HDAC6, HDAC8, HES7, HESX1, HHAT, HIRA, HMGA2, HMGB3, HMOX1, HNF1B, HOXD13,
HPRT1, HRAS, HSD11B2, HSD17B4, HSPG2, HYAL1, HYLS1, IBA57, IDH1, IDH2, IDS, IDUA, IFIH1, IFITM5, IFT122, IFT140, IFT172, IFT27, IFT43, IFT80, IGBP1, IGF1, IGF1R, IGHMBP2, IHH,
IKBKG, IL21, INPPL1, INS, INSR, INVS, IQCB1, IYD, JAG1, JAGN1, KANSL1, KAT6B, KCNAB2, KCNJ1, KCNJ10, KCNJ11, KDM5C, KDM6A, KIF11, KIF1A, KIF22, KIF2A, KIF5C, KIF7, KIFBP,
KLF1, KLLN, KMT2A, KMT2D, KRAS, KRT14, KRT5, L1CAM, LAMTOR2, LARGE1, LARS2, LBR, LEMD3, LEPR, LETM1, LFNG, LHX1, LHX3, LHX4, LIAS, LIFR, LIG4, LIMK1, LINS1, LIPN,
LMBR1, LMNA, LMX1B, LRBA, LRP5, LTBP2, LTBP3, LZTFL1, MAGEL2, MALT1, MAN2B1, MAP2K1, MAP2K2, MAPK1, MASP1, MATN3, MBD5, MBTPS2, MCM4, MCPH1, MECP2, MED12, MEIS2, MESP2, MGAT2,
MGP, MIR17HG, MKKS, MKS1, MLYCD, MMP13, MMP14, MMP2, MMP9, MOCS1, MOCS2, MPL, MPLKIP, MPST, MPV17, MRPS22, MT-ATP8, MT-CO1, MT-CO2, MT-CO3, MT-ND1, MT-ND4, MT-ND5, MT-ND6, MT-TF,
MT-TH, MT-TK, MT-TL1, MT-TP, MT-TQ, MT-TS1, MT-TS2, MT-TW, MTFMT, MVK, MYH3, MYH8, MYO5B, NAA10, NALCN, NBAS, NBN, NDE1, NDN, NDUFA1, NDUFA11, NDUFAF1, NDUFAF2, NDUFAF3, NDUFAF4,
NDUFAF5, NDUFB3, NDUFB9, NDUFS1, NDUFS2, NDUFS3, NDUFS4, NDUFS6, NDUFV1, NDUFV2, NELFA, NEU1, NEXMIF, NF1, NHP2, NIN, NIPAL4, NIPBL, NKX2-1, NKX2-5, NKX3-2, NLRP3, NODAL, NOG, NOP10,
NOTCH2, NPHP1, NPHP3, NPHP4, NPHS1, NPR2, NR0B1, NR4A2, NR5A1, NRAS, NRTN, NSD1, NSD2, NSDHL, NSUN2, NUBPL, OBSL1, OCRL, OFD1, OGDH, ORC1, ORC4, ORC6, OTX2, P3H1,
PALB2, PAPSS2, PAX1, PAX6, PAX8, PCCA, PCCB, PCNT, PCYT1A, PDE11A, PDE4D, PDE6D, PDE8B, PDGFB, PDGFRB, PDX1, PEX1, PEX10, PEX11B, PEX12, PEX13, PEX14, PEX16, PEX19, PEX2,
PEX26, PEX3, PEX5, PEX6, PEX7, PGAP3, PGM1, PHC1, PHEX, PHF6, PHGDH, PHKA2, PHKB, PHKG2, PHOX2B, PIEZO2, PIGO, PIK3CA, PIK3R1, PKLR, PLEC, PLOD2, PLOD3, PLP1, PNPLA1,
PNPLA2, PNPLA6, PNPT1, POC1A, POLE, PORCN, POU1F1, PPIB, PQBP1, PRDM16, PRKAR1A, PROKR2, PROP1, PRPS1, PSAT1, PSMB8, PSMC3IP, PSPH, PTDSS1, PTEN, PTF1A, PTH1R, PTHLH, PTPN11, PTPN22,
PUF60, PUS1, PYCR1, PYGL, RAB18, RAB23, RAB33B, RAB3GAP1, RAB3GAP2, RAB40AL, RAD21, RAD50, RAD51C, RAF1, RAI1, RAPSN, RARB, RB1, RBBP8, RBCK1, RBM10, RBM28, RBM8A, RECQL4, RET,
RFC2, RFX6, RIN2, RIPK4, RIT1, RMRP, RNASEH2A, RNF168, RNF216, RNU4ATAC, ROGDI, ROR2, RPGRIP1L, RPL11, RPL15, RPL26, RPL35A, RPL5, RPS10, RPS17, RPS19, RPS24, RPS26, RPS29, RPS6KA3,
RPS7, RRM2B, RSPH4A, RSPH9, RTEL1, RTTN, RUNX2, SALL1, SALL4, SAR1B, SATB2, SBDS, SC5D, SCN4A, SDCCAG8, SDHA, SDHAF1, SDHB, SDHC, SDHD, SEC23A, SELENON, SEMA3E, SEMA5A, SEPTIN9,
SERPINH1, SETBP1, SF3B4, SFXN4, SHH, SHOC2, SHOX, SHROOM4, SIL1, SIM1, SIX6, SKI, SKIC2, SKIC3, SLC10A2, SLC12A1, SLC17A5, SLC19A2, SLC20A2, SLC25A13, SLC26A2, SLC26A3, SLC26A4, SLC29A3, SLC34A1,
SLC34A3, SLC35C1, SLC35D1, SLC37A4, SLC39A13, SLC39A4, SLC4A1, SLC4A4, SLC5A5, SLC6A19, SLC6A8, SLC7A7, SLCO5A1, SLX4, SMAD4, SMARCA2, SMARCA4, SMARCAL1, SMARCB1, SMARCE1, SMC1A, SMC3, SMOC1, SMPD1, SMS,
SNAP29, SNRPN, SOS1, SOST, SOX11, SOX2, SOX3, SOX9, SP7, SPART, SPINK5, SPR, SRCAP, STAC3, STAMBP, STAT3, STAT5B, STEAP3, STIM1, STING1, STRA6, STS, STT3B, STUB1, SUCLA2,
SUCLG1, SULF1, SUMF1, TAFAZZIN, TAT, TBC1D20, TBCE, TBL2, TBX1, TBX15, TBX2, TBX22, TBX3, TBX4, TBX6, TCTN3, TECPR2, TERC, TERT, TFAP2A, TG, TGFB1, TGFB3, TGM1, THRA,
TINF2, TMCO1, TMEM165, TMEM237, TMEM67, TMEM70, TNFRSF11B, TNNI2, TNNT3, TP63, TPM2, TPO, TRAPPC11, TRAPPC2, TRH, TRIM32, TRIM37, TRIP11, TRMT10A, TRPS1, TRPV4, TSFM, TSHB, TSHR, TSPYL1,
TTC21B, TTC7A, TTC8, TTI2, TUBB4A, TUBGCP6, TWIST1, UBE3B, UBR1, UFD1, UQCC2, UROC1, UROS, USB1, USP9X, VDR, VLDLR, VPS13A, VPS13B, VPS53, VTI1A, WASHC4, WASHC5, WDPCP, WDR19,
WDR35, WDR81, WFS1, WNT1, WNT5A, WNT7A, WRAP53, WRN, WT1, WWOX, XYLT1, YARS2, ZBTB16, ZBTB18, ZBTB20, ZBTB24, ZC4H2, ZEB2, ZFP57, ZFPM2, ZMPSTE24, ZNF335, ZNF592

Gene set: growth delay
A deficiency or slowing down of growth pre- and postnatally. (Human Phenotype Ontology, HP_0001510)
Link: http://compbio.charite.de/hpoweb/showterm?id=HP:0001510
